NOL4L (Homo sapiens): relations recorded in curated interaction databases

NOL4L interacts with CHD4 (BioGRID) [PMID 33283408]; CTBP1 (IntAct/BioGRID) [PMID 21516116, 24722188, 25416956, 26186194, 28514442, 31041561 and 2 more]; CTBP2 (IntAct/BioGRID) [PMID 25416956, 35271311]; KLF15 (IntAct/BioGRID) [PMID 35140242]; MIR206 (BioGRID) [PMID 28431233]; NOL4 (BioGRID) [PMID 33961781]; RIGI (BioGRID) [PMID 32513696]; SKA3 (IntAct/BioGRID) [PMID 28514442, 33961781]; SRPK1 (IntAct/BioGRID) [PMID 23602568]; TEX9 (IntAct/BioGRID) [PMID 26186194, 28514442, 33961781]; TRIM25 (BioGRID) [PMID 29117863]; ZRANB1 (BioGRID) [PMID 35944360].